# actin monomer binding

Organism: Schizosaccharomyces pombe
Source: Gene Ontology annotations
Aspect: molecular function
Evidence codes: IBA biological aspect of ancestor; IDA direct assay

Binding to monomeric actin, also known as G-actin.

Genes annotated directly (5):
- adf1 (cofilin): enables, IDA PMID:22024167
- cdc3 (profilin): enables, IDA PMID:11294914; IBA
- twf1 (twinfilin): enables, IBA
- vrp1 (verprolin): enables, IDA PMID:16087707
- wsp1 (actin assembly factor): enables, IDA PMID:18165685

Identifier: GO:0003785
Synonyms: G actin binding
Parent terms: is a actin binding
